Gene list: cardiac left ventricle morphogenesis
Species: Homo sapiens
Database: Harmonizome dataset GO Biological Process Annotations 2015
Description: The process in which the left cardiac ventricle is generated and organized. (Gene Ontology, GO_0003214)
Link: http://amigo.geneontology.org/amigo/term/GO:0003214
Set type: biological process

Genes (10):
- RNLS (renalase, FAD dependent amine oxidase)
- SFRP2 (secreted frizzled related protein 2)
- FOXF1 (forkhead box F1)
- HEY2 (hes related family bHLH transcription factor with YRPW motif 2)
- GSK3A (glycogen synthase kinase 3 alpha)
- CPE (carboxypeptidase E)
- NOTCH1 (notch receptor 1)
- NPY5R (neuropeptide Y receptor Y5)
- NPY2R (neuropeptide Y receptor Y2)
- RBPJ (recombination signal binding protein for immunoglobulin kappa J region)
